# type 1 diabetes mellitus

Organism: Homo sapiens
Source: Alliance of Genome Resources disease annotations
Evidence codes: IAGP association of genotype and phenotype; IDA direct assay; IEA electronic annotation; IEP expression pattern; IMP mutant phenotype

A diabetes mellitus that is characterized by destruction of pancreatic beta cells resulting in absent or extremely low insulin production.

Associated genes (190):
- CCL13: marker via orthology, IEA based on Ccl11 (Rno)
- SH2B3: implicated, IAGP PMID:21829393; IAGP PMID:21873553
- CD38: implicated via orthology, IEA based on Cd38 (Mmu) | implicated, IDA PMID:16459468; IDA PMID:12488956
- SERPINF1: marker, IEP PMID:17971181
- NOS2: implicated via orthology, IEA based on Nos2 (Mmu)
- AVP: implicated via orthology, IEA based on Avp (Rno)
- CBLB: implicated via orthology, IEA based on Cblb (Rno) | implicated, IAGP PMID:15629882; IAGP PMID:18201552
- G6PD: marker, IEP PMID:15914531
- PDX1: implicated via orthology, IEA based on Pdx1 (Mmu)
- HDAC2: marker, IEP PMID:22772764
- CD4: implicated via orthology, IEA based on Cd4 (Mmu)
- SOD2: implicated, IAGP PMID:18423055
- VCAM1: marker, IEP PMID:22210567
- BANK1: implicated, IAGP PMID:24342660
- BTC: implicated, IAGP PMID:16683131
- MBD2 (methyl-CpG binding domain protein 2): implicated via orthology, IEA based on Mbd2 (Mmu)
- APOA2: marker, IEP PMID:9578960
- APOB: marker, IEP PMID:1579407; IEP PMID:19171731
- CSHL1: implicated via orthology, IEA based on Gh1 (Rno)
- HDAC1: marker, IEP PMID:22772764
- IL6: marker, IEP PMID:17725274 | implicated, IAGP PMID:19127455; IDA PMID:19382103; IAGP
- PRRC2A: implicated, IAGP PMID:10987645; IAGP PMID:15842729
- APOA1: marker, IEP PMID:9578960
- SLC18A2: implicated via orthology, IEA based on Slc18a2 (Rno) | marker, IEP PMID:19223416
- IGFBP3: marker, IEP PMID:16887362 | implicated, IDA PMID:15356074
- DUSP1: marker via orthology, IEA based on Dusp1 (Rno)
- UGT1A1: marker via orthology, IEA based on Ugt1a1 (Rno)
- CAT: implicated via orthology, IEA based on Cat (Rno)
- G6PC2: implicated via orthology, IEA based on G6pc2 (Mmu)
- RAN: implicated, IMP PMID:22114719
- FOXP3: implicated, IAGP PMID:11137992
- CCL5: implicated, IAGP PMID:16855620
- GIMAP5: implicated via orthology, IEA based on Gimap5 (Rno)
- CASP12: marker via orthology, IEA based on Casp12 (Rno)
- CD86: marker, IEP PMID:16232222; IEP PMID:12742378 | implicated, IMP PMID:17947667
- FUCA1: marker, IEP PMID:7304074
- GH2: implicated via orthology, IEA based on Gh1 (Rno)
- GSTM1: implicated, IAGP PMID:16390810
- HLA-DPA1: implicated, IAGP PMID:7576003
- HP: marker via orthology, IEA based on Hp (Rno)
- BCHE: implicated, IAGP PMID:17026497
- IFNGR2: implicated via orthology, IEA based on Ifngr2 (Mmu)
- CCL11: marker via orthology, IEA based on Ccl11 (Rno)
- CRP: marker, IEP PMID:22864910; IEP PMID:20012460
- TAP1: implicated, IAGP PMID:9129974; IAGP PMID:9458110
- IL18: marker, IEP PMID:18359638
- AIF1: implicated, IAGP PMID:18987644 | implicated via orthology, IEA based on Aif1 (Rno)
- IL15 (interleukin 15): marker, IEP PMID:16098919 | implicated, IMP PMID:17670937
- ISL1 (ISL LIM homeobox 1): implicated, IAGP PMID:15161765
- CBL: marker via orthology, IEA based on Cbl (Rno)
- CDK4: implicated via orthology, IEA based on Cdk4 (Mmu)
- SERPINA7: marker, IEP PMID:1867879
- CEL: marker, IEP PMID:9536927 | implicated, IDA PMID:10580419
- GC: implicated, IAGP PMID:11239517
- FADS2: marker via orthology, IEA based on Fads2 (Rno)
- LTA: implicated, IAGP PMID:19120272; IAGP PMID:17989340; IDA PMID:8242903; 2 more | marker, IEP PMID:9342542
- PTPRN2: implicated via orthology, IEA based on Ptprn2 (Mmu) | implicated, IDA PMID:18193190
- PRSS1: marker via orthology, IEA based on Prss2 (Rno)
- YY1: implicated via orthology, IEA based on Yy1 (Rno)
- SOD1: implicated, IAGP PMID:18423055
- IGF2R: implicated, IAGP PMID:15531531
- TNF: implicated, IAGP PMID:19120272
- BGLAP (bone gamma-carboxyglutamate protein): marker via orthology, IEA based on Bglap (Rno) | marker, IEP PMID:21041817; IEP PMID:9850345
- SREBF2: implicated, IMP PMID:18682608
- IL2RA: implicated, IAGP PMID:19119414; IAGP PMID:19106270
- HDAC3: marker, IEP PMID:22772764
- IL1A (interleukin 1 alpha): implicated, IMP PMID:2405400 | marker, IEP PMID:12941768; IEP PMID:17953531
- B2M: implicated via orthology, IEA based on B2m (Mmu)
- CXCL12: implicated, IAGP PMID:11334429; IAGP PMID:14522095
- CCR5: marker via orthology, IEA based on Ccr5 (Rno) | marker, IEP PMID:12145160
- EGFR (epidermal growth factor receptor): marker via orthology, IEA based on Egfr (Rno)
- TNFRSF11B: marker via orthology, IEA based on Tnfrsf11b (Rno)
- XYLT1: implicated, IAGP PMID:16759312
- VWF: marker via orthology, IEA based on Vwf (Rno)
- EDN1: marker, IEP PMID:2198188
- WFS1: implicated, IAGP PMID:10679252
- E2F1: implicated via orthology, IEA based on E2f1 (Mmu)
- PRF1: implicated via orthology, IEA based on Prf1 (Mmu)
- REG1A: implicated, IDA PMID:9564847
- THBD: marker, IEP PMID:11738074
- HPR: marker via orthology, IEA based on Hp (Rno)
- CXCL10 (C-X-C motif chemokine ligand 10): implicated via orthology, IEA based on Cxcl10 (Rno) | marker, IEP PMID:19046227
- APOC3: implicated, IAGP PMID:16505251 | implicated via orthology, IEA based on Apoc3 (Rno) | marker, IEP PMID:1579407
- MTHFR: implicated, IAGP PMID:18774994
- C3: marker, IEP PMID:3253105
- TLR4: marker, IEP PMID:18029454
- F7: implicated, IAGP PMID:9686915; IDA PMID:11146704 | marker, IEP PMID:11297753; IEP PMID:15860378
- MIR155 (microRNA 155): implicated, IAGP PMID:28101643
- TF: implicated, IDA PMID:22861364
- CHI3L1: marker, IEP PMID:18957531
- TNFSF10: marker, IEP PMID:18057577
- IGHM (immunoglobulin heavy constant mu): implicated via orthology, IEA based on Ighm (Mmu)
- ALDH2: implicated, IAGP PMID:12706323
- LIPC (lipase C, hepatic type): marker, IEP PMID:9580247
- VAV1: marker via orthology, IEA based on Vav1 (Rno)
- IL1R1 (interleukin 1 receptor type 1): implicated, IAGP PMID:11197691; IAGP PMID:8911996 | implicated via orthology, IEA based on Il1r1 (Mmu)
- GSTT1: marker via orthology, IEA based on Gstt1 (Rno)
- DOCK8: implicated via orthology, IEA based on Dock8 (Rno)
- LGALS3: marker via orthology, IEA based on Lgals3 (Rno)
- ICAM1: implicated, IAGP PMID:16978373 | marker, IEP PMID:19373518
- GPX3: marker, IEP PMID:16489975
- CSH1: implicated via orthology, IEA based on Gh1 (Rno)
- IL1RN: implicated, IDA PMID:9158104 | marker, IEP PMID:9112337
- CYP2E1: marker, IEP PMID:12743671
- PLAT: marker, IEP PMID:14652638
- TIMP1: marker, IEP PMID:17020653
- CYP2R1: implicated, IAGP PMID:17607662
- PRSS3: marker via orthology, IEA based on Prss2 (Rno)
- FAS: implicated via orthology, IEA based on Fas (Mmu) | marker, IEP PMID:19120316
- GH1: marker, IEP PMID:7298798 | implicated via orthology, IEA based on Gh1 (Rno) | implicated, IDA PMID:3097114
- ADIPOQ: marker, IEP PMID:19640330
- PTPN22: implicated, IAGP PMID:15004560; IAGP PMID:20176734; IAGP PMID:21873553 | implicated via orthology, IEA based on Ptpn22 (Rno)
- TNFSF11: marker via orthology, IEA based on Tnfsf11 (Rno)
- CD80 (CD80 molecule): implicated, IMP PMID:19658094
- CTLA4: implicated, IAGP PMID:16671945; IAGP PMID:8817351; IAGP PMID:18443194; 1 more
- TGFB1: marker, IEP PMID:18979373
- AOC3: marker, IEP PMID:12466139
- CSH2: implicated via orthology, IEA based on Gh1 (Rno)
- HLA-DPB1: implicated, IAGP PMID:7576003
- IRAK3: implicated via orthology, IEA based on Irak3 (Mmu)
- CP: marker, IEP PMID:17603912
- CASP3: implicated via orthology, IEA based on Casp3 (Mmu) | marker via orthology, IEA based on Casp3 (Rno)
- IL10: marker, IEP PMID:17997340
- HLA-DQB1 (major histocompatibility complex, class II, DQ beta 1): implicated, IAGP PMID:20510319; IAGP PMID:20858521; IAGP PMID:17728790; 2 more
- IL2: implicated, IDA PMID:3514237
- TLR2: implicated, IAGP PMID:15699513; IAGP PMID:19148143 | implicated via orthology, IEA based on Tlr2 (Mmu) | marker, IEP PMID:18029454
- TIMP2: marker, IEP PMID:17020653
- DDX39B (DExD-box helicase 39B): implicated, IAGP PMID:11756005
- CTNNA2 (catenin alpha 2): implicated via orthology, IEA based on Ctnna2 (Mmu)
- SELL: implicated via orthology, IEA based on Sell (Mmu)
- TBP: implicated, IAGP PMID:15381080
- GAL: marker via orthology, IEA based on Gal (Rno) | marker, IEP PMID:16060906
- CASP9: marker, IEP PMID:17880769
- IAPP: marker, IEP PMID:19033417 | implicated, IDA PMID:19190104
- ETS1: implicated, IAGP PMID:1686010; IAGP PMID:1982251
- NEUROD1: implicated, IAGP PMID:16357810
- TLR3: implicated, IAGP PMID:16029432
- HLA-DRB1: implicated, IAGP PMID:12270547; IAGP PMID:20858521; IAGP PMID:20510319
- TNFSF4: implicated via orthology, IEA based on Tnfsf4 (Mmu)
- HNF1A: implicated, IAGP
- IL4 (interleukin 4): implicated via orthology, IEA based on Il4 (Mmu)
- AGER: implicated, IAGP PMID:16969646; IAGP PMID:10553500 | marker, IEP PMID:21870072
- ZPBP2 (zona pellucida binding protein 2): marker, IEP PMID:33179336
- DNMT3B: marker, IEP PMID:21864931
- ADRB1: marker via orthology, IEA based on Adrb1 (Rno)
- IL1B: marker, IEP PMID:21848584 | implicated, IDA PMID:1797022
- TAP2: implicated, IAGP PMID:1300236; IAGP PMID:17192492
- APOM: implicated, IAGP PMID:19007767
- PARP1: implicated via orthology, IEA based on Parp1 (Mmu)
- FASLG: implicated via orthology, IEA based on Fasl (Mmu), Faslg (Rno) | marker, IEP PMID:16180659; IEP PMID:19120316
- GHR: marker, IEP PMID:12054124
- CLEC16A: implicated, IAGP PMID:18946483; IAGP PMID:19221398
- IFNG: implicated via orthology, IEA based on Ifng (Mmu), Ifng (Rno)
- RUNX2: marker via orthology, IEA based on Runx2 (Rno)
- CD28: marker, IEP PMID:15504310 | implicated, IAGP PMID:11685455
- HLA-DQA1: implicated, IAGP PMID:17728790; IAGP PMID:12021143; IAGP PMID:18769865; 1 more
- CCR2: implicated, IAGP PMID:10400139
- IGF2: marker via orthology, IEA based on Igf2 (Rno)
- APOE: marker, IEP PMID:22678621
- ICA1: implicated, IDA PMID:8647206
- HSD11B2: marker, IEP PMID:16616286 | implicated, IAGP PMID:11916625
- PTH: implicated, IAGP PMID:22777106
- SELE: marker, IEP PMID:18791689
- RETN: marker, IEP PMID:15523596
- NOTCH4: implicated, IAGP PMID:19143814
- INS: implicated, IMP PMID:17284779; IMP PMID:18824271; IMP PMID:16382177; 6 more | implicated via orthology, IEA based on Ins1 (Mmu), Ins2 (Mmu), Ins2 (Rno)
- NCAM1: marker, IEP PMID:15714132
- IGF1: marker, IEP PMID:16887362; IEP PMID:19156625 | implicated, IDA PMID:15356074
- MIR146A: implicated, IAGP PMID:28101643
- ACHE: marker, IEP PMID:2658981
- RSPO1: marker via orthology, IEA based on Rspo1 (Rno)
- CIITA: implicated via orthology, IEA based on Ciita (Mmu)
- PAX4: implicated, IAGP PMID:15834548; IAGP PMID:15509590
- CFB: marker, IEP PMID:3907907 | implicated, IAGP PMID:19000152
- ACE: implicated, IAGP PMID:9025006 | marker, IEP PMID:1336356
- CYP27B1: implicated, IAGP PMID:17223345; IAGP PMID:17606874
- SLC11A1: implicated, IAGP PMID:19768110; IAGP PMID:21524304; IAGP PMID:15877293
- CD40LG: implicated via orthology, IEA based on Cd40lg (Rno) | marker, IEP PMID:16505242
- SENP1: implicated via orthology, IEA based on Senp1 (Mmu)
- PTPRN: implicated via orthology, IEA based on Ptprn (Rno) | implicated, IDA PMID:19741189
- CD14: marker, IEP PMID:10831941
- PPBP: marker, IEP PMID:14730686
- ACP1: implicated, IAGP PMID:15586390; IAGP PMID:11912546
- CD40: marker, IEP PMID:22505539
- STAT4: implicated via orthology, IEA based on Stat4 (Mmu)
- MIR126: marker, IEP PMID:27696070
- GAD2: implicated, IDA PMID:19741189; IDA PMID:19085183 | implicated via orthology, IEA based on Gad2 (Mmu)
- EIF2AK3: implicated, IAGP PMID:15483661
- CCL2 (C-C motif chemokine ligand 2): marker, IEP PMID:19092169
- PON1: marker, IEP PMID:17949258

Shown not to apply (9):
- CBLB : not implicated, IAGP PMID:14961073; IAGP PMID:17209142
- CCR2 : not implicated, IAGP PMID:12770795
- CCR5 : not implicated, IAGP PMID:23773920
- CXCL12 : not implicated, IAGP PMID:14679085
- MBL2 (mannose binding lectin 2): not implicated, IAGP PMID:18361935
- NEUROD1 : not implicated, IAGP PMID:15047635; IAGP PMID:16909454
- TBP : not implicated, IAGP PMID:15850778
- TLR2 : not implicated, IAGP PMID:17130564
- WFS1 : not implicated, IAGP PMID:15008830

Further genes annotated to more specific terms (4):
CISD2 HK2 MT-ND1 SUMO4

Identifier: DOID:9744
Synonyms: autoimmune diabetes; brittle diabetes mellitus; CHILDHOOD ONSET DIABETES MELLITUS; diabetes mellitus, type I; IDDM; IDDM1
Parent terms: is a autoimmune disease of endocrine system; is a primary immunodeficiency disease; is a diabetes mellitus
Child terms with annotated genes: latent autoimmune diabetes in adults (1); Wolcott-Rallison syndrome (1); immune dysregulation-polyendocrinopathy-enteropathy-X-linked syndrome (2); type 1 diabetes mellitus 2 (3); type 1 diabetes mellitus 5 (1); type 1 diabetes mellitus 7 (1); type 1 diabetes mellitus 10 (1); type 1 diabetes mellitus 20 (1); type 1 diabetes mellitus 22 (1); Wolfram syndrome (3)
